Disease: cataract 14 multiple types
Species: Xenopus tropicalis
Database: Alliance of Genome Resources disease annotations
Description: A cataract that has material basis in heterozygous mutation in the gene encoding gap junction protein alpha-3 (GJA3) on chromosome 13q12.
Identifier: DOID:0110253
Synonyms: CAE3; CTRCT14; GJA3-RELATED DISORDER
Parent terms: is a autosomal dominant disease; is a cataract
Evidence codes: IEA electronic annotation

Associated genes (1):
- gja3 (gap junction protein alpha 3): implicated via orthology, IEA based on GJA3 (Hsa), Gja3 (Mmu)
